Organism: Homo sapiens
Source: Harmonizome dataset TargetScan Predicted Conserved microRNA Targets
Set type: microRNA
Association: target gene-microRNA associations predicted using conserved miRNA seed sequences
Measurement: association by computational motif search

Genes (145):
CLDN12 SC5D XRN1 RCOR3 CCN2 USP47 CAPZA1 ZBTB10 PWWP2A HOXB13 LCP1 ZCCHC3 ADAMTS19 EML5 MBD6 KCNMA1 SLC25A53 ACTG1 ONECUT2 TPD52L2 NHSL3 KDM2A CREB5 C1QTNF2 PTGFR
ERP44 ZNF784 NABP1 RNASE13 NPAS3 GTF2A2 CLDN18 RND2 RARB FBXW7 MOSPD1 NAV3 KAT6B ATG9A ETF1 NPTN DCTD LRRC8A PRRG3 PLXNA4 ARMC8 CROT MGST3 GRIA3 DPYSL3
PARP11 CHURC1 BAIAP2 PPP3R1 AFF1 CORO2A STX5 DVL3 SECISBP2 ZBTB7B OGT VTA1 GGT7 HIF1AN SLC12A6 PPP2R5E RMND5B CDKL4 SRGAP2 CLCN5 MTMR12 DHX33 PHF24 STARD10 CXCR2
DIPK2B CCDC9B MPZ CNTD1 ZBTB39 ZBTB41 PRUNE1 UBE2I CRY2 GLIS3 DDN CMTM4 RAB8B CSRNP3 DAG1 CTDNEP1 PDE4D AKAP12 CHI3L1 CAB39 KLF6 INPP5A RBM4 CNTNAP1 TNRC6B
SLC38A1 SSH2 CRTAP TEAD1 KCNJ2 ZNF385A SV2A BAZ2A PACS1 OSBP TMEM151B SMAD2 SEMA7A TNKS FRMPD4 FBXO45 NMNAT2 CBLN3 C17orf75 CADM2 FKTN TMEM120B FAM199X FBRS DLGAP2
ZCCHC14 UBN2 TRPS1 VPS53 GFRA1 PPM1H PLEKHM3 SYT2 ITPRIPL2 HIC2 WASF2 TBC1D30 RORA GPR173 ATXN7L3B LYRM2 SAP30L TRIM13 NFASC GATAD2B

Gene set: hsa-miR-3975
Link: http://www.targetscan.org/cgi-bin/targetscan/vert_70/targetscan.cgi?mirg=hsa-miR-3975
